Organism: Homo sapiens
Source: Harmonizome dataset HPO Gene-Disease Associations
Set type: phenotype
Association: gene-phenotype associations by mapping disease genes to disease phenotypes
Measurement: association by data aggregation

Genes (8):
GRIN2A, MLH1, MSH2, MSH6, PMS2, PSEN1, TREM2, TYROBP

Gene list: agnosia
A communication disorder that is a loss of ability to recognize objects, persons, sounds, shapes, or smells while the specific sense is not defective nor is there any significant memory loss. (Human Disease Ontology, DOID_4090)
Link: http://compbio.charite.de/hpoweb/showterm?id=HP:0010524
